Gene set: kir3dl2
Organism: Homo sapiens
Source: Harmonizome dataset GeneRIF Biological Term Annotations
Set type: biological term
Association: gene-biological term associations from literature-supported statements describing functions of genes
Measurement: association by literature curation
killer cell immunoglobulin-like receptor, three domains, long cytoplasmic tail, 2. Killer cell immunoglobulin-like receptors (KIRs) are transmembrane glycoproteins expressed by natural killer cells and subsets of T cells. The KIR genes are polymorphic and highly homologous and they are found in a cluster on chromosome 19q13.4 within the 1 Mb leukocyte receptor complex (LRC). The gene content of the KIR gene cluster varies among haplotypes, although several "framework" genes are found in all haplotypes (KIR3DL3, KIR3DP1, KIR3DL4, KIR3DL2). The KIR proteins are classified by the number of extracellular immunoglobulin domains (2D or 3D) and by whether they have a long (L) or short (S) cytoplasmic domain. KIR proteins with the long cytoplasmic domain transduce inhibitory signals upon ligand binding via an immune tyrosine-based inhibitory motif (ITIM), while KIR proteins with the short cytoplasmic domain lack the ITIM motif and instead associate with the TYRO protein tyrosine kinase binding protein to transduce activating signals. The ligands for several KIR proteins are subsets of HLA class I molecules; thus, KIR proteins are thought to play an important role in regulation of the immune response. This gene is one of the "framework" loci that is present on all haplotypes. Alternatively spliced transcript variants encoding multiple isoforms have been observed for this gene. [provided by RefSeq, Jun 2011] (NCBI Entrez Gene Database, 3812)

Genes (7):
- HLA-B (major histocompatibility complex, class I, B)
- KIR2DL4 (killer cell immunoglobulin like receptor, two Ig domains and long cytoplasmic tail 4)
- KIR3DL2 (killer cell immunoglobulin like receptor, three Ig domains and long cytoplasmic tail 2)
- KIR3DL3 (killer cell immunoglobulin like receptor, three Ig domains and long cytoplasmic tail 3)
- NCR1 (natural cytotoxicity triggering receptor 1)
- PLS3 (plastin 3)
- TWIST1 (twist family bHLH transcription factor 1)
